# scaRNA localization to Cajal body

Organism: Rattus norvegicus
Source: Gene Ontology annotations
Aspect: biological process
Evidence codes: IEA electronic annotation; ISO sequence orthology; ISS sequence or structural similarity

A process in which a small Cajal body-specific RNA is transported to, or maintained in, a Cajal body.

Genes annotated directly (5):
- Dkc1 (dyskerin pseudouridine synthase 1): acts upstream of or within, ISO
- Tcp1 (t-complex 1): acts upstream of positive effect, ISO
- Wrap53 (WD repeat containing, antisense to TP53): involved in, ISS; IEA; ISO
- Cct2 (chaperonin containing TCP1 subunit 2): acts upstream of positive effect, ISO
- Cct4 (chaperonin containing TCP1 subunit 4): acts upstream of positive effect, ISO

Identifier: GO:0090666
Parent terms: is a RNA localization to Cajal body
